Organism: Homo sapiens
Source: Enrichr library PFOCR Pathways 2023
Set type: genes read from a pathway figure of a published paper
Resource: https://pfocr.wikipathways.org/

Genes (9):
ABCA1, ABCG1, HMGCR, LDLR, NPC1, NPC2, OSBPL6, OSBPL9, SCAP

Gene list: PMC5975105 F1
Study: PMC5975105
